# prechordal plate formation (GO:0021501)

Organism: Danio rerio
Source: FishEnrichr library GO Biological Process GeneRIF
Set type: genes linked to the term through PubMed papers that mention both

Genes (16):
bmp4, chrd, desi2, diaph2, dkk1b, efemp2a, foxa2, foxa3, foxe3, prdm5, rasl11b, rnf111, s1pr2, stat3, vsx1, wnt8a
